# MP_ABNORMAL_OLFACTORY_BULB_INTERNEURON_MORPHOLOGY

Organism: Mus musculus
Source: MSigDB 2026.2.Mm, Mammalian Phenotype Ontology

any structural anomaly of the group of neurons residing in the olfactory bulb that serve to process and refine signals arising from olfactory sensory neurons

Members (7):
- Cnga3 (cyclic nucleotide gated channel alpha 3)
- Dlx5 (distal-less homeobox 5)
- Gucy2d (guanylate cyclase 2d)
- Olig1 (oligodendrocyte transcription factor 1)
- Plxnb2 (plexin B2)
- Rora (RAR-related orphan receptor alpha)
- Tbr1 (T-box brain transcription factor 1)

Exact source: MP:0009941
